guanosine tetraphosphate metabolic process
Escherichia coli K-12, Gene Ontology annotations

The chemical reactions and pathways involving guanine tetraphosphate (5'-ppGpp-3'), a derivative of guanine riboside with four phosphates.

Identifier: GO:0015969
Synonyms: guanosine tetraphosphate (5'-ppGpp-3') metabolic process; guanosine tetraphosphate (5'-ppGpp-3') metabolism; guanosine tetraphosphate metabolism
Parent terms: is a purine ribonucleotide metabolic process; is a purine ribonucleoside bisphosphate metabolic process
Child terms with annotated genes: guanosine tetraphosphate biosynthetic process (3)
Aspect: biological process
Evidence codes: IBA biological aspect of ancestor; IEA electronic annotation; IMP mutant phenotype

Genes annotated directly (2):
- relA (GDP/GTP pyrophosphokinase): acts upstream of or within, IMP PMID:2556396 | involved in, IEA; IBA
- spoT (bifunctional (p)ppGpp synthase/hydrolase SpoT): involved in, IEA; IBA

Further genes annotated to more specific terms (1):
gpp
